PFOCR Pathway Figure Associations 2023
Organism: Homo sapiens
Source: Harmonizome

## PMC1785339__F4
Human and mouse mutations and the cognitive disorders affecting specific NRC/MASC signaling pathways and other postsynaptic proteins (Pathway Figure Optical Character Recognition, )
Genes: CASK, ERBB4, GRIA3, PAK3, PLP1

## PMC313952__F6
Caenorhabditis elegans SOS-1 is necessary for multiple RAS-mediated developmental signals (Pathway Figure Optical Character Recognition, )
Genes: CBL, EGF, EGFR, GRB2, SOS1

## PMC2715808__F8
Regulation of mTORC1 signaling by mTOR S1261 phosphorylation (Pathway Figure Optical Character Recognition, )
Genes: MLST8, MTOR, RHEB

## PMC3135642__F1
Regulation of metabolism by p53 in proliferating cells (Pathway Figure Optical Character Recognition, )
Genes: GLS2, SCO2, TIGAR

## PMC2075101__F1
5-HT2A receptor agonists cause activation of GAq/11 proteins which in turn activate the second messenger enzyme PLC (Pathway Figure Optical Character Recognition, )
Genes: FOS, JAK2, JUN, RGS7, STAT3

## PMC3145614__F1
Genetic Loci Associated with Plasma Phospholipid n-3 Fatty Acids: A Meta-Analysis of Genome-Wide Association Studies from the CHARGE Consortium (Pathway Figure Optical Character Recognition, )
Genes: ELOVL2, FADS1, FADS2

## PMC3235480__F2
RAF/MEK/ERK and the PI3K/AKT/mTOR signaling pathways are shown (Pathway Figure Optical Character Recognition, )
Genes: BAD, MTOR, PTEN

## PMC1774275__F4
The chromosomal instability (CIN) pathway (see text for details) (Pathway Figure Optical Character Recognition, )
Genes: APC, BUB1, LEF1

## PMC2649968__F4
Participation of DNA repair in the response to 5-fluorouracil (Pathway Figure Optical Character Recognition, )
Genes: ATR, MLH1, MSH2, MSH6, PMS2, SMUG1

## PMC2375563__F1
Muscle growth: no IGFs, ands, or buts (Pathway Figure Optical Character Recognition, )
Genes: MTOR, MYC, RHEB, TSC2

## PMC3141878__F1
TLR4 signaling cascade and evidence for modulation by neuropathic pain and opioids (Pathway Figure Optical Character Recognition, )
Genes: CD14, IRAK4, MYD88, TAB2, TIRAP, TLR4

## PMC2377356__F2
Involvement of IRAK-2, M, and 4 in the differential regulation of NFkB pathway (Pathway Figure Optical Character Recognition, )
Genes: IRAK2, IRAK4, MYD88, RELB

## PMC3166203__F12
Upstream kinases and redox-sensitive phosphatases in NFKB activation (Pathway Figure Optical Character Recognition, )
Genes: PDK1, PI3, PTEN, TNF

## PMC22667__F1
Pheromone response pathway in yeast and summary of epistatic interactions with STE4 and STE11 (Pathway Figure Optical Character Recognition, )
Genes: CDC42, CLN3, FAR1

## PMC2858667__F1
Endocannabinoids Differentially Modulate Synaptic Plasticity in Rat Hippocampal CA1 Pyramidal Neurons (Pathway Figure Optical Character Recognition, )
Genes: C2, CA3, CAT

## PMC2474943__F7
Points of action of flavonoids within PI3K/Akt signalling pathway (Pathway Figure Optical Character Recognition, )
Genes: BAD, MTOR, PDK1, PDK2

## PMC3073074__F1
The pathway of propionyl-CoA to succinyl-CoA metabolism is displayed (Pathway Figure Optical Character Recognition, )
Genes: MCEE, MMAA, MMAB, MMUT, PCCA, PCCB

## PMC1526619__F1
Wnt/Beta-catenin signaling pathway (Pathway Figure Optical Character Recognition, )
Genes: APC, GSK3B, WNT1

## PMC2528847__F2
Integration of genomic and nongenomic/rapid ER signaling and its crosstalk with growth factor receptor and cell kinase pathways in endocrine resistance: a working model (Pathway Figure Optical Character Recognition, )
Genes: EGFR, HBEGF, TF

## PMC2375600__F2
From feeding one to feeding many: hormone-induced changes in bodyweight homeostasis during pregnancy (Pathway Figure Optical Character Recognition, )
Genes: FOXO1, INS, LEP, STAT3

## PMC3242881__F6a
Src REGULATES SPHINGOSINE-1-PHOSPHATE MEDIATED SMOOTH MUSCLE CELL MIGRATION (Pathway Figure Optical Character Recognition, )
Genes: GSK3B, S1PR1, S1PR3, SRC

## PMC3218720__F2
Receptors that sense danger signals released from neighboring injured retinal pigment epithelial (RPE) cells (Pathway Figure Optical Character Recognition, )
Genes: HMGB1, IL1B, TLR2, TLR4, TLR9

## PMC2939005__F1
Two major insulin signaling pathways (Pathway Figure Optical Character Recognition, )
Genes: GRB2, INS, TH

## PMC2675492__F1
Biochemical schematics: This figure maybe regarded as the biochemical underpinning of our model (Pathway Figure Optical Character Recognition, )
Genes: MMP1, SP1, TGFA

## PMC2913704__F6
TGFB1 induces Jagged1 expression in astrocytes via ALK5 and Smad3 and regulates the balance between oligodendrocyte progenitor proliferation and differentiation (Pathway Figure Optical Character Recognition, )
Genes: NOTCH1, SMAD2, SMAD3, SMAD4, TGFB1

## PMC3168472__F5
Insights into Eyestalk Ablation Mechanism to Induce Ovarian Maturation in the Black Tiger Shrimp (Pathway Figure Optical Character Recognition, )
Genes: GNRHR, MET, MYT1

## PMC3137145__F3
Cigarette smoke exposure induces autophagy and apoptosis (Pathway Figure Optical Character Recognition, )
Genes: ATG12, ATG3, ATG4B, ATG5, ATG7, EGR1

## PMC186326__F7
Model for Fgf18 regulation of long bone growth (Pathway Figure Optical Character Recognition, )
Genes: FGF18, FGFR1, FGFR2, FGFR3, IHH, SMO

## PMC1351175__F11
Proposed Receptor Ck - dependent signaling pathway involved in hTERT gene regulation at the transcriptional level (Pathway Figure Optical Character Recognition, )
Genes: APOB, LDLR, PC, SP1

## PMC1262773__F4
Endocrine regulation of the testis (Pathway Figure Optical Character Recognition, )
Genes: AR, EGF, IGF1

